Organism: Homo sapiens
Source: PathWhiz, Enrichment Map gene sets

Genes (22):
ATF1 CASP2 CHUK CRADD IKBKB IKBKG JUN MAP2K3 MAP2K4 MAP2K6 MAP2K7 MAP3K1 MAP4K2 MAPK14 MAPK8 NFKB1 NFKBIA RIPK1 TANK TNF TRADD TRAF2

Pathway: TNF Stress Related Signaling
Identifier: PW064784
